Organism: Homo sapiens
Source: Harmonizome dataset DrugBank Drug Targets
Set type: drug
Association: protein-drug associations by manual literature curation
Measurement: association by literature curation

Genes (1):
- HRH1 (histamine receptor H1)

Gene set: Dimenhydrinate
The diphenhydramine salt of 8-chlorotheophylline. Its effects are similar to those of diphenhydramine, but it is less potent. It was thought that by combining the antiemetic effects of diphenhydramine with the mild stimulant effects of 8-chlorotheophyline, the extreme drowsiness induced by the former would be mitigated. However, the sedation caused by diphenhydramine is considerably stronger than the stimulation caused by 8-chlorotheophylline. Dimenhydrinate is used mainly as an antiemetic in the prevention and treatment of motion sickness. (Chemical Entities of Biological Interest Ontology, CHEBI_4604)
Link: http://www.drugbank.ca/drugs/DB00985
